calcium ion transmembrane transport
Gallus gallus, Gene Ontology annotations

A process in which a calcium ion is transported from one side of a membrane to the other by means of some agent such as a transporter or pore.

Identifier: GO:0070588
Synonyms: calcium ion membrane transport; transmembrane calcium transport
Parent terms: is a calcium ion transport; is a monoatomic cation transmembrane transport
Child terms with annotated genes: mitochondrial calcium ion transmembrane transport (14); calcium ion transmembrane transport via high voltage-gated calcium channel (1); calcium ion transmembrane import into cytosol (53); calcium ion transport from cytosol to endoplasmic reticulum (2); calcium ion export across plasma membrane (4)
Aspect: biological process
Evidence codes: IBA biological aspect of ancestor; IEA electronic annotation; ISS sequence or structural similarity

Genes annotated directly (3):
- CACNA1A: involved in, IEA; ISS
- CACNA1C (calcium voltage-gated channel subunit alpha1 C): involved in, IEA; ISS
- CACNA1S (calcium voltage-gated channel subunit alpha1 S): involved in, IEA; ISS

Genes annotated directly: involved in, IEA (82):
ANXA11, CACNG1, TRPV6, COX16, STIM2, ORAI2, PKD2L2, RYR2, ANXA2, CACNG2, CACNA1B, CACNA1H, TMC1, ITGAV, ANXA7, ANXA5, TMEM37, CACNA1G, CACNG3, CACNA2D1, GRIN1, EDNRB, CACNA1D, PANX3, CACNA1F,
RYR3, CALHM1, CACHD1, ITPR1, LOC107050029, SLC30A1, GRIN3A, ANXA1, A0A8V0YTP2, FAIM2, PSEN1, TRPC1, ANXA8L1, ATP2B1, TMCO1, CACNA2D2, A0A8V0YTN5, ANXA10, CACNB2, GRM7, TRPM3, TRPV4, ITPR2, PKD1L2, TMBIM1,
MCOLN1, NCS1, TRPM2, CACNB4, TRPA1, CACNA1E, CACNA1I, ATP2B4, ATP2B2, PKD1, PANX1, TMBIM6, ORAI1, ANXA13, ANO9, ANXA6, ANO6, GAS6, LOC101748756, PKD2L1, SEC61A1, ANXA4, PKDREJ, A0A8V0YMA3, ITPR3,
TMBIM4, CACNA2D3, CACNG4, SLC8A2, TMC2, CACNB1, GRIN3B

Genes annotated directly: involved in, IBA; IEA (7):
- ATP2A2 (ATPase sarcoplasmic/endoplasmic reticulum Ca2+ transporting 2)
- ATP2A3 (ATPase sarcoplasmic/endoplasmic reticulum Ca2+ transporting 3)
- P2RX4 (purinergic receptor P2X 4)
- SLC24A1 (solute carrier family 24 member 1)
- SLC24A2 (solute carrier family 24 member 2)
- SLC24A3 (solute carrier family 24 member 3)
- SLC24A4 (solute carrier family 24 member 4)

Genes annotated directly: involved in, IBA (11):
- P2RX6 (purinergic receptor P2X 6)
- ATP2A1 (ATPase, Ca++ transporting, cardiac muscle, fast twitch 1)
- ATP2C1 (ATPase secretory pathway Ca2+ transporting 1)
- P2RX7 (purinergic receptor P2X 7)
- LOC100859230 (putative cation exchanger C521.04c-like)
- TMEM165 (transmembrane protein 165)
- P2RX3 (purinergic receptor P2X 3)
- P2RX2 (purinergic receptor P2X 2)
- SLC24A5 (solute carrier family 24 member 5)
- ATP2C2 (ATPase secretory pathway Ca2+ transporting 2)
- P2RX5 (purinergic receptor P2X 5)

Genes annotated directly: involved in, IEA; IBA (5):
- TRPC4 (transient receptor potential cation channel subfamily C member 4)
- TRPC7 (transient receptor potential cation channel subfamily C member 7)
- TRPC6 (transient receptor potential cation channel subfamily C member 6)
- TRPC5 (transient receptor potential cation channel subfamily C member 5)
- TRPC3 (transient receptor potential cation channel subfamily C member 3)

Further genes annotated to more specific terms (42):
- PLCL1 (phospholipase C like 1)
- PTPRC (protein tyrosine phosphatase, receptor type C)
- TMEM38A (transmembrane protein 38A)
- SLC8B1 (solute carrier family 8 member B1)
- MICU2 (mitochondrial calcium uptake 2)
- PLCL2 (phospholipase C like 2)
- TRPM1 (transient receptor potential cation channel subfamily M member 1)
- TRPV3 (transient receptor potential cation channel subfamily V member 3)
- PLCH1 (phospholipase C eta 1)
- TRPV1 (transient receptor potential cation channel subfamily V member 1)
- TPCN2 (two pore segment channel 2)
- MICU3 (mitochondrial calcium uptake family member 3)
- MAIP1 (matrix AAA peptidase interacting protein 1)
- IBTK (inhibitor of Bruton tyrosine kinase)
- PLCG1L (phospholipase C gamma 1 like)
- SMDT1 (single-pass membrane protein with aspartate rich tail 1)
- PLCG2 (phospholipase C gamma 2)
- MCU (mitochondrial calcium uniporter)
- LETM1 (leucine zipper and EF-hand containing transmembrane protein 1)
- TMEM38B (transmembrane protein 38B)
- GP9 (glycoprotein IX platelet)
- MCUR1 (mitochondrial calcium uniporter regulator 1)
- SLC35G1 (solute carrier family 35 member G1)
- CHERP (calcium homeostasis endoplasmic reticulum protein)
- GHITM (growth hormone inducible transmembrane protein)
- LCK (LCK proto-oncogene, Src family tyrosine kinase)
- A0A8V0X7R9
- PLCG1 (phospholipase C gamma 1)
- PLCB1 (phospholipase C beta 1)
- AFG3L2 (AFG3 like matrix AAA peptidase subunit 2)
- PLCB2 (phospholipase C beta 2)
- MICU1 (mitochondrial calcium uptake 1)
- PIBPPDD4L (phospholipase C, delta 4)
- GP5 (glycoprotein V platelet)
- PLCE1 (phospholipase C epsilon 1)
- TRDN (triadin)
- GRIN2B (glutamate ionotropic receptor NMDA type subunit 2B)
- ERO1A (endoplasmic reticulum oxidoreductase 1 alpha)
- GRIN2C (glutamate ionotropic receptor NMDA type subunit 2C)
- TRPV2 (transient receptor potential cation channel subfamily V member 2)
- LETM2 (leucine zipper and EF-hand containing transmembrane protein 2)
- PLCH2 (phospholipase C eta 2)
